Gene list: regulation of platelet-derived growth factor receptor signaling pathway
Species: Homo sapiens
Database: Harmonizome dataset GO Biological Process Annotations
Description: Any process that modulates the frequency, rate or extent of the platelet-derived growth factor receptor signaling pathway. (Gene Ontology, GO_0010640)
Link: http://amigo.geneontology.org/amigo/term/GO:0010640
Set type: biological process
Association: gene-biological process associations from curated gene annotations
Measurement: association by literature curation

Genes (14):
- ADIPOQ (adiponectin, C1Q and collagen domain containing)
- SNCA (synuclein alpha)
- SRC (SRC proto-oncogene, non-receptor tyrosine kinase)
- PHF14 (PHD finger protein 14)
- F7 (coagulation factor VII)
- PTPN2 (protein tyrosine phosphatase non-receptor type 2)
- NHERF1 (NHERF family PDZ scaffold protein 1)
- LRIG2 (leucine rich repeats and immunoglobulin like domains 2)
- APOD (apolipoprotein D)
- LRP1 (LDL receptor related protein 1)
- PTPRJ (protein tyrosine phosphatase receptor type J)
- PTGIR (prostaglandin I2 receptor)
- F3 (coagulation factor III, tissue factor)
- NDRG4 (NDRG family member 4)
